Organism: Pseudomonas aeruginosa PAO1
Source: Gene Ontology annotations
Aspect: molecular function
Evidence codes: IBA biological aspect of ancestor; IEA electronic annotation

Genes annotated directly (2):
- pslN (hypothetical protein): enables, IEA
- topA (DNA topoisomerase I): enables, IEA; IBA

GO term: DNA topoisomerase type I (single strand cut, ATP-independent) activity
Catalysis of a DNA topological transformation by transiently cleaving one DNA strand at a time to allow passage of another strand; changes the linking number by +1 per catalytic cycle.
Identifier: GO:0003917
Synonyms: type I DNA topoisomerase activity; type I topoisomerase activity
Parent terms: is a DNA topoisomerase activity
